Organism: Candida albicans SC5314
Source: Gene Ontology annotations
Aspect: molecular function
Evidence codes: IBA biological aspect of ancestor; IDA direct assay; IEA electronic annotation

Genes annotated directly (1):
- GIN4 (protein kinase): enables, IDA PMID:27231094

Genes annotated directly: enables, IEA (4):
MSS4, CAALFM_C400590CA, SLA2, NUM11

Genes annotated directly: enables, IBA (13):
- CTA24 (Cta24p)
- OPY1
- NSP1 (FG-nucleoporin)
- CAALFM_C307280CA (uncharacterized protein)
- CAALFM_C403850WA (FG-nucleoporin)
- GLE1 (nucleoporin)
- CTA2 (Cta2p)
- TLO9 (Tlo9p)
- TFS1 (Tfs1p)
- HOF1 (formin-binding protein)
- ENT3 (Ent3p)
- ENT2
- TLO1 (Tlo1p)

Further genes annotated to more specific terms (22):
VPS27 VPS36 CAALFM_C103330CA CAALFM_C100920WA CAALFM_C202000WA AUT7 CAALFM_C700790WA HET1 CAALFM_C405350WA SEC3 SPO72 CAALFM_C403810WA PTH1 CAALFM_C112430WA BEM3 CAALFM_C108340CA PCT1 CAALFM_C210470CA VPS17 ATG18 CAALFM_C703480WA CAALFM_C201310WA

GO term: phospholipid binding
Binding to a phospholipid, a class of lipids containing phosphoric acid as a mono- or diester.
Identifier: GO:0005543
Parent terms: is a lipid binding
Child terms with annotated genes: phosphatidylserine binding (1); 1-phosphatidylinositol binding (1); phosphatidylethanolamine binding (1); phosphatidylcholine binding (1); phosphatidic acid binding (1); phosphatidylglycerol binding (1); phosphatidylinositol phosphate binding (21); ceramide 1-phosphate binding (1)
